microRNA set: NONHSAG025371
Species: Homo sapiens
Database: miEAA, NPInter precursor

microRNAs (2):
- hsa-mir-29c
- hsa-mir-24-1
